UHRF2 (UHRF2)
Homo sapiens, Harmonizome dataset NURSA Protein Complexes

Set type: protein complex
Association: protein-protein complex associations by identification of protein in complex recovered using IP-MS
Measurement: protein complex by immuno-precipitation followed by mass spectrometry

Genes (85):
- CCT4 (chaperonin containing TCP1 subunit 4)
- EIF4A2 (eukaryotic translation initiation factor 4A2)
- TRIM28 (tripartite motif containing 28)
- HSP90AB1 (heat shock protein 90 alpha family class B member 1)
- CLIP2 (CAP-Gly domain containing linker protein 2)
- DSP (desmoplakin)
- ANXA7 (annexin A7)
- TUBA1C (tubulin alpha 1c)
- HNRNPK (heterogeneous nuclear ribonucleoprotein K)
- SEPTIN2 (septin 2)
- HSP90AA1 (heat shock protein 90 alpha family class A member 1)
- LMNA (lamin A/C)
- VTA1 (vesicle trafficking 1)
- TUBB6 (tubulin beta 6 class V)
- UHRF2 (ubiquitin like with PHD and ring finger domains 2)
- NF1 (neurofibromin 1)
- GTF2I (general transcription factor IIi)
- NUDC (nuclear distribution C, dynein complex regulator)
- SMC3 (structural maintenance of chromosomes 3)
- NAGA (alpha-N-acetylgalactosaminidase)
- GTF3C2 (general transcription factor IIIC subunit 2)
- C4B (complement C4B (Chido/Rodgers blood group))
- ACTG2 (actin gamma 2, smooth muscle)
- KIF2C (kinesin family member 2C)
- DDX39A (DExD-box helicase 39A)
- HCFC1 (host cell factor C1)
- TRPC4 (transient receptor potential cation channel subfamily C member 4)
- CEP170 (centrosomal protein 170)
- HSPA1L (heat shock protein family A (Hsp70) member 1 like)
- SMC4 (structural maintenance of chromosomes 4)
- SEPTIN8 (septin 8)
- PANK4 (pantothenate kinase 4 (inactive))
- TUBB7P (tubulin beta 7 pseudogene)
- NUMA1 (nuclear mitotic apparatus protein 1)
- MAD1L1 (mitotic arrest deficient 1 like 1)
- ARHGEF2 (Rho/Rac guanine nucleotide exchange factor 2)
- CSE1L (chromosome segregation 1 like)
- EEF1A1 (eukaryotic translation elongation factor 1 alpha 1)
- XPO1 (exportin 1)
- YWHAG (tyrosine 3-monooxygenase/tryptophan 5-monooxygenase activation protein gamma)
- HSPA1B (heat shock protein family A (Hsp70) member 1B)
- BPIFA3 (BPI fold containing family A member 3)
- HSPA5 (heat shock protein family A (Hsp70) member 5)
- IQGAP1 (IQ motif containing GTPase activating protein 1)
- NFKBIE (NFKB inhibitor epsilon)
- TUBA3E (tubulin alpha 3e)
- IGFBP3 (insulin like growth factor binding protein 3)
- CKAP5 (cytoskeleton associated protein 5)
- GATAD2B (GATA zinc finger domain containing 2B)
- HELLS (helicase, lymphoid specific)
- KIF23 (kinesin family member 23)
- DCD (dermcidin)
- TUBB3 (tubulin beta 3 class III)
- PSMC3 (proteasome 26S subunit, ATPase 3)
- HSPA6 (heat shock protein family A (Hsp70) member 6)
- RELA (RELA proto-oncogene, NF-kB subunit)
- HSPA8 (heat shock protein family A (Hsp70) member 8)
- AHNAK (AHNAK nucleoprotein)
- EIF4A3 (eukaryotic translation initiation factor 4A3)
- TANC2 (tetratricopeptide repeat, ankyrin repeat and coiled-coil containing 2)
- HSPA2 (heat shock protein family A (Hsp70) member 2)
- NIBAN2 (niban apoptosis regulator 2)
- HSPD1 (heat shock protein family D (Hsp60) member 1)
- RADX (RPA1 related single stranded DNA binding protein, X-linked)
- TUBB4B (tubulin beta 4B class IVb)
- PCBP1 (poly(rC) binding protein 1)
- PCBP2 (poly(rC) binding protein 2)
- CCT2 (chaperonin containing TCP1 subunit 2)
- NACA (nascent polypeptide associated complex subunit alpha)
- TUBB (tubulin beta class I)
- EEF1A2 (eukaryotic translation elongation factor 1 alpha 2)
- TUBB2A (tubulin beta 2A class IIa)
- DDX3Y (DEAD-box helicase 3 Y-linked)
- NDRG1 (N-myc downstream regulated 1)
- DDX46 (DEAD-box helicase 46)
- EIF4G1 (eukaryotic translation initiation factor 4 gamma 1)
- NFKBIB (NFKB inhibitor beta)
- SEPTIN9 (septin 9)
- AXDND1 (axonemal dynein light chain domain containing 1)
- DDX17 (DEAD-box helicase 17)
- RFC4 (replication factor C subunit 4)
- CLASP2 (cytoplasmic linker associated protein 2)
- PCBP3 (poly(rC) binding protein 3)
- TRIP13 (thyroid hormone receptor interactor 13)
- ANLN (anillin, actin binding protein)
